PMC8770127-41586 2021 4246 MOESM14 ESM.xlsx-Extended Figure 5d-FOXA1 Interactome FOXA1
Homo sapiens, Enrichr library Rummagene transcription factors

Study: PMC8770127
Set type: gene sets mined from supplementary tables of open-access papers
Resource: https://rummagene.com/

Genes (157):
WDR33, NFIX, RRBP1, SUGP2, GTF3C2, NUP205, MYH14, SLC25A13, AHCTF1, LIMA1, KHSRP, RBMX, SYNE2, ZC3H14, NCOA5, SCRIB, NFIC, AP2A1, SRRM2, FOXA3, HSP90B2P, MCM3AP, MTA2, POLR2A, DIDO1,
ZFR, PRP4K, VIRMA, PBRM1, NUP88, ARID2, ZC3H11A, HADHB, DDX39B, TJP1, ZFHX3, SLC25A4, CPSF7, TRMT1L, POLR2B, TMPO, PKP3, SNRNP70, CHD3, CTNNB1, SPTAN1, U2SURP, HSP90B1, PRPF6, CTNNA1,
ACTC1, RUVBL2, HDAC1, NUP107, SEC16A, CASZ1, FXR1, PRPF40A, LIMCH1, SLC25A12, GTF2I, SMU1, LIG3, NCBP1, TRRAP, NUP155, MYO1C, RBM15, SPTBN2, RAE1, HSPA1B, MAOA, GTF3C1, ZNF148, DDX54,
HNRNPH2, HADHA, THOC2, SMC3, ZNF638, KPNB1, MPRIP, YLPM1, SON, FN1, XAB2, FLOT1, TMOD3, FYTTD1, RANGAP1, TUBA1C, ADAR, NUP188, CLTC, PUF60, SF3A3, INTS6, RBM10, NFIA, RRP12,
HDAC2, ZC3H11B, NUP160, XRN2, THOC1, CRNKL1, FLII, TP53BP1, MYO1D, CCAR1, NUP133, NUP210, TEX10, FASN, PDS5B, SLTM, ADNP, SMARCA4, NUP93, GRHL2, TUBB3, MYO6, MTCH2, CHERP, SF3A1,
USP7, PCK2, RBM25, SNRNP40, DDX3Y, PLCB4, NUP214, CTNND1, PKP4, ACSL3, SNW1, SMCHD1, SMARCC2, NUP98, SMC1A, TUBA4A, ZBTB20, RBM14, FOXA1, PLEC, SMARCC1, ACADVL, RANBP2, HLTF, RBM14-RBM4,
NUP153, STRBP, SMARCA2, FECH, H1-5, RUVBL1, H2BC26
